Organism: Sus scrofa
Source: Gene Ontology annotations
Aspect: biological process
Evidence codes: IEA electronic annotation

Genes annotated directly (1):
- CYP2D6 (cytochrome P450 family 2 subfamily D member 6): involved in, IEA

GO term: negative regulation of organofluorine metabolic process
Any process that decreases the rate, frequency or extent of the chemical reactions and pathways involving organofluorine compounds, as carried out by individual cells.
Identifier: GO:0090350
Parent terms: is a negative regulation of metabolic process; is a regulation of organohalogen metabolic process
Regulates: negatively regulates organofluorine metabolic process
